GO term: positive regulation of T-helper cell differentiation
Species: Rattus norvegicus
Database: Gene Ontology annotations
Description: Any process that activates or increases the frequency, rate or extent of T-helper cell differentiation.
Identifier: GO:0045624
Synonyms: up regulation of T-helper cell differentiation; up-regulation of T-helper cell differentiation; upregulation of T-helper cell differentiation
Parent terms: is a positive regulation of CD4-positive, alpha-beta T cell differentiation; is a regulation of T-helper cell differentiation; is a positive regulation of immune response
Regulates: positively regulates T-helper cell differentiation
Child terms with annotated genes: positive regulation of T-helper 1 cell differentiation (5); positive regulation of T-helper 2 cell differentiation (7); positive regulation of T-helper 17 cell differentiation (10)
Aspect: biological process
Evidence codes: ISO sequence orthology

Genes annotated directly (2):
- Shb (SH2 domain containing adaptor protein B): acts upstream of or within, ISO
- Gpr65 (G-protein coupled receptor 65): involved in, ISO

Further genes annotated to more specific terms (21):
- Anxa1 (annexin A1)
- Brd2 (bromodomain containing 2)
- Brd4 (bromodomain containing 4)
- Ccl19 (C-C motif chemokine ligand 19)
- Ep300 (EP300 lysine acetyltransferase)
- Hlx (H2.0-like homeobox)
- Il18 (interleukin 18)
- Il23a (interleukin 23 subunit alpha)
- Il4r (interleukin 4 receptor)
- Il6 (interleukin 6)
- Malt1 (MALT1 paracaspase)
- Mir326 (microRNA 326)
- Nfkbid (NFKB inhibitor delta)
- Nfkbiz (NFKB inhibitor zeta)
- Nlrp3 (NLR family, pyrin domain containing 3)
- Opa1 (OPA1, mitochondrial dynamin like GTPase)
- Prkcz (protein kinase C, zeta)
- Rara (retinoic acid receptor, alpha)
- Ripk2 (receptor-interacting serine-threonine kinase 2)
- Socs5 (suppressor of cytokine signaling 5)
- Tnfsf4 (TNF superfamily member 4)
